# inositol-1,3,4,5,6-pentakisphosphate 2-kinase activity

Organism: Sus scrofa
Source: Gene Ontology annotations
Aspect: molecular function
Evidence codes: IBA biological aspect of ancestor; IEA electronic annotation

Catalysis of the reaction: 1D-myo-inositol 1,3,4,5,6-pentakisphosphate + ATP = 1D-myo-inositol hexakisphosphate + ADP + H+.

Genes annotated directly (1):
- IPPK (inositol-pentakisphosphate 2-kinase): enables, IEA; IBA

Identifier: GO:0035299
Synonyms: inositol pentakisphosphate 2-kinase activity
Parent terms: is a inositol pentakisphosphate kinase activity
